Relations of Homo sapiens IMPG1 in MSigDB transcription factor motif sets, through Pathway Commons

IMPG1 has its expression controlled by GATA1; NKX2-1; NR1H4; REPIN1; TCF12.